microRNA set: ACCCCCU
Species: Homo sapiens
Database: miEAA, miRBase Seed family mature

microRNAs (1):
hsa-miR-4640-3p
